MILATAXEL
Homo sapiens, Harmonizome dataset DGIdb Drug Targets 2026

Link: https://dgidb.org/results?searchType=drug&searchTerms=MILATAXEL
Set type: drug
Association: protein-drug associations by data aggregation and curation
Measurement: association by data aggregation

Genes (17):
- TUB (TUB bipartite transcription factor)
- BCL2 (BCL2 apoptosis regulator)
- TUBB1 (tubulin beta 1 class VI)
- TUBB2B (tubulin beta 2B class IIb)
- TUBA3E (tubulin alpha 3e)
- TUBA3C (tubulin alpha 3c)
- TUBB4A (tubulin beta 4A class IVa)
- TUBB3 (tubulin beta 3 class III)
- TUBB6 (tubulin beta 6 class V)
- TUBB8 (tubulin beta 8 class VIII)
- TUBA1B (tubulin alpha 1b)
- TUBA1C (tubulin alpha 1c)
- TUBA4A (tubulin alpha 4a)
- TUBB4B (tubulin beta 4B class IVb)
- TUBA1A (tubulin alpha 1a)
- TUBB2A (tubulin beta 2A class IIa)
- TUBB (tubulin beta class I)
